Relations of Homo sapiens EFNB2 in curated interaction databases, through Pathway Commons

EFNB2 interacts with AAAS (BioGRID) [PMID 26186194]; AFDN (BioGRID) [PMID 34079125]; ANKRD46 (IntAct/BioGRID) [PMID 32296183]; ARF6 (BioGRID) [PMID 34079125, 35844135]; ARL13B (BioGRID) [PMID 35844135]; ARL14 (BioGRID) [PMID 35844135]; ARL15 (BioGRID) [PMID 35844135]; ARL4C (BioGRID) [PMID 35844135]; ARL5A (BioGRID) [PMID 35844135]; ATP2B2 (IntAct/BioGRID) [PMID 26186194, 28514442, 33961781]; B3GAT1 (BioGRID) [PMID 34079125]; C11orf52 (BioGRID) [PMID 34079125]; CAND2 (IntAct/BioGRID) [PMID 26186194, 28514442, 33961781]; CAV1 (BioGRID) [PMID 34079125]; CD28 (BioGRID) [PMID 33961781]; CDC42 (BioGRID) [PMID 31871319]; CERS1 (IntAct) [PMID 28904190]; CFTR (IntAct) [PMID 36012204]; CXADR (BioGRID) [PMID 34079125]; DAD1 (BioGRID) [PMID 26186194]; DENND6A (IntAct/BioGRID) [PMID 26186194, 28514442, 33961781]; DIP2A (IntAct/BioGRID) [PMID 26186194, 28514442, 33961781]; DIP2B (IntAct/BioGRID) [PMID 26186194, 28514442, 33961781]; DIRAS3 (BioGRID) [PMID 34079125]; DLG4 (HPRD) [PMID 15458844].
EFNB2 interacts with DNAJC5 (BioGRID) [PMID 33957083]; DNM3 (IntAct/BioGRID) [PMID 26186194, 28514442, 33961781]; DPH1 (IntAct/BioGRID) [PMID 26186194, 28514442, 33961781]; EBAG9 (BioGRID) [PMID 34079125]; EFNB1 (IntAct/BioGRID) [PMID 26186194, 28514442, 33961781]; EFNB3 (IntAct) [PMID 28904190]; EIF2B2 (IntAct/BioGRID) [PMID 26186194, 28514442, 33961781]; EIF2B4 (BioGRID) [PMID 26186194, 33961781]; EIF2B5 (BioGRID) [PMID 26186194]; EPHA3 (BioGRID/HPRD) [PMID 8559144, 9195962]; EPHA4 (BIND/IntAct/DIP/HPRD) [PMID 8755474, 12761826, 19836338]; EPHA5 (IntAct/BioGRID) [PMID 26186194, 28514442, 33961781]; EPHB1 (BIND/HPRD) [PMID 8755474, 10066262]; EPHB2 (BIND/IntAct/BioGRID/HPRD) [PMID 8755474, 11780069, 26186194, 28514442, 33961781, 35384245]; EPHB3 (IntAct/BioGRID) [PMID 26186194, 28514442, 33961781]; EPHB4 (IntAct/BioGRID/HPRD) [PMID 12051776, 26186194, 26481148, 28514442, 33961781, 35384245]; EPHB6 (HPRD) [PMID 10648835]; EZR (BioGRID) [PMID 34079125]; FAM120A (BioGRID) [PMID 26186194]; FAM171A2 (IntAct/BioGRID) [PMID 26186194, 28514442, 33961781]; FBXO2 (IntAct) [PMID 28904190]; GABRA3 (BioGRID) [PMID 8559144]; GJA1 (BioGRID) [PMID 34079125]; GJD3 (BioGRID) [PMID 34079125]; GPX1 (IntAct) [PMID 28904190].
EFNB2 interacts with GRIP1 (HPRD) [PMID 9883737]; GRM1 (HPRD) [PMID 15745950]; GRM5 (HPRD) [PMID 15745950]; HNRNPL (BioGRID) [PMID 28611215]; HOMER1 (HPRD) [PMID 15745950]; HPS3 (BioGRID) [PMID 26186194]; HRAS (IntAct/BioGRID) [PMID 30194290]; KCNJ2 (IntAct) [PMID 32541000]; KCNK3 (IntAct) [PMID 36012204]; KIF14 (IntAct/BioGRID) [PMID 26186194, 28514442, 33961781]; KRAS (IntAct/BioGRID) [PMID 30194290, 34079125]; LAMP1 (BioGRID) [PMID 34079125]; LAMP2 (BioGRID) [PMID 34079125]; LAMP3 (BioGRID) [PMID 34079125]; LAMTOR1 (BioGRID) [PMID 34079125]; LCK (BioGRID) [PMID 34079125]; LMBR1 (IntAct/BioGRID) [PMID 26186194, 28514442, 33961781]; LYN (BioGRID) [PMID 34079125]; MAP7D2 (IntAct/BioGRID) [PMID 26186194, 28514442, 33961781]; MAP7D3 (BioGRID) [PMID 26186194]; MARCKS (BioGRID) [PMID 34079125]; ME1 (IntAct/BioGRID) [PMID 26186194, 28514442]; MED16 (BioGRID) [PMID 26186194]; METTL13 (BioGRID) [PMID 26186194]; MRRF (BioGRID) [PMID 33961781].
EFNB2 interacts with MTMR1 (IntAct/BioGRID) [PMID 26186194, 28514442, 33961781]; NCK2 (IntAct) [PMID 12606549, 15764601]; NF1 (BioGRID) [PMID 26186194]; NRAS (IntAct/BioGRID) [PMID 30194290]; NUS1 (IntAct/BioGRID) [PMID 28514442, 33961781]; OCLN (BioGRID) [PMID 34079125]; PAG1 (BioGRID) [PMID 21746865]; PARD3 (BioGRID) [PMID 34079125]; PDZRN3 (HPRD) [PMID 15458844]; PECAM1 (HPRD) [PMID 16357318]; PGRMC2 (IntAct) [PMID 28904190]; PHLPP1 (IntAct/BioGRID) [PMID 26186194, 28514442, 33961781]; PI4K2B (IntAct/BioGRID) [PMID 26186194, 28514442, 33961781]; PICK1 (IntAct/BioGRID/HPRD) [PMID 15458844, 26186194, 28514442]; PIK3CA (IntAct/BioGRID) [PMID 26186194, 28514442]; PIK3CB (IntAct/BioGRID) [PMID 26186194, 28514442, 33961781]; PIK3R1 (BioGRID) [PMID 26186194]; PIK3R2 (IntAct/BioGRID) [PMID 26186194, 28514442, 33961781]; PIK3R3 (BioGRID) [PMID 26186194]; PKHD1 (BioGRID) [PMID 34079125]; PKN3 (IntAct/BioGRID) [PMID 26186194, 28514442, 33961781]; PKP2 (IntAct/BioGRID) [PMID 26186194, 28514442]; PLEKHG4 (IntAct/BioGRID) [PMID 26186194, 28514442, 33961781]; PLEKHH3 (IntAct/BioGRID) [PMID 26186194, 28514442, 33961781]; PNPLA6 (BioGRID) [PMID 33961781].
EFNB2 interacts with POM121 (BioGRID) [PMID 26186194]; POM121C (BioGRID) [PMID 26186194]; PPP1CA (IntAct) [PMID 37100772]; PRORP (BioGRID) [PMID 26186194]; PSEN1 (HPRD) [PMID 16511561]; PTPN13 (HPRD) [PMID 9920925]; RAB11A (BioGRID) [PMID 34079125]; RAB2A (BioGRID) [PMID 34079125]; RAB35 (BioGRID) [PMID 34079125]; RAB5A (BioGRID) [PMID 34079125]; RAB5C (BioGRID) [PMID 34079125]; RAC1 (BioGRID) [PMID 31871319]; RAC3 (BioGRID) [PMID 31871319]; RADIL (IntAct/BioGRID) [PMID 26186194, 28514442]; RDX (BioGRID) [PMID 34079125]; RELN (BioGRID) [PMID 21460838]; RETSAT (BioGRID) [PMID 26186194]; RGS3 (IntAct/BioGRID/HPRD) [PMID 15458844, 28514442, 33961781]; RHBDF2 (BioGRID) [PMID 31177093]; RHBDL2 (HPRD) [PMID 15047175]; RHOA (BioGRID) [PMID 31871319]; RHOB (BioGRID) [PMID 34079125]; RHOF (BioGRID) [PMID 31871319]; RHOH (BioGRID) [PMID 31871319]; RHOJ (BioGRID) [PMID 31871319].
EFNB2 interacts with RHOQ (BioGRID) [PMID 31871319]; RND3 (BioGRID) [PMID 31871319]; RPN1 (BioGRID) [PMID 33961781]; SAAL1 (BioGRID) [PMID 26186194]; SBF1 (IntAct/BioGRID) [PMID 26186194, 28514442, 33961781]; SDC2 (IntAct/BioGRID) [PMID 26186194, 28514442]; SDC3 (IntAct/BioGRID) [PMID 28514442]; SDCBP (BIND/HPRD) [PMID 10473577, 11152476]; SEC61B (BioGRID) [PMID 34079125]; SELENOF (IntAct) [PMID 28904190]; SERINC1 (IntAct) [PMID 28904190]; SLC39A11 (BioGRID) [PMID 33961781]; SRC (HPRD) [PMID 8878483]; STX4 (BioGRID) [PMID 34079125]; STX6 (BioGRID) [PMID 34079125]; STX7 (BioGRID) [PMID 34079125]; TEX2 (IntAct/BioGRID) [PMID 28514442]; TIGD5 (IntAct/BioGRID) [PMID 26186194, 28514442, 33961781]; TM9SF3 (BioGRID) [PMID 33961781]; TMED5 (IntAct) [PMID 28904190]; TMEM17 (IntAct/BioGRID) [PMID 26638075]; TMEM216 (IntAct/BioGRID) [PMID 26638075]; TSPAN3 (IntAct/BioGRID) [PMID 28514442, 33961781]; TYK2 (IntAct/BioGRID) [PMID 26186194, 28514442, 33961781]; UBE3C (BioGRID) [PMID 26186194].
EFNB2 interacts with UBQLN1 (BioGRID) [PMID 33277362]; USO1 (IntAct/BioGRID) [PMID 26186194, 28514442, 33961781]; ZFPL1 (BioGRID) [PMID 34079125].